Disease: angiokeratoma
Species: Drosophila melanogaster
Database: Alliance of Genome Resources disease annotations
Description: A vascular, horny neoplasm of the skin characterized by TELANGIECTASIS and secondary epithelial changes including acanthosis and hyperkeratosis.
Identifier: DOID:479
Synonyms: angiokeratoma of skin; Angiokeratomas; cutaneous angiokeratoma; skin angiokeratoma
Parent terms: is a skin hemangioma; is a Vascular Tissue Neoplasms
Evidence codes: IEA electronic annotation

Associated genes (2):
- CG5731 (uncharacterized protein): implicated via orthology, IEA based on NAGA (Hsa)
- CG7997 (uncharacterized protein): implicated via orthology, IEA based on NAGA (Hsa)
